Transcription factor: NEUROG2 (neurogenin 2)
Species: Homo sapiens
Database: ChEA3 tissue library, colon
Content: genes co-expressed with the factor in samples of this tissue

Co-expressed genes (300):
SCRT1, SCRT2, PHF21B, SOX3, CACNG7, FNDC5, CELF3, DCX, NKAIN1, SLC32A1, GDF3, FAM181A, SEMA5B, RP11-216N14.5, TRAPPC13P1, CAMKV, DPYSL4, GPC2, NHLH1, PLPPR3, HES5, FGFBP3, GDAP1L1, TUBB2B, TUBA1A,
MEGF10, BTBD17, IGLON5, CRMP1, RHBDL3, DPYSL5, NEUROD4, STMN4, SPSB4, UNCX, ELAVL3, ADGRA1, TTYH1, VANGL2, PAX7, IGFBPL1, RCOR2, NSG2, IRX1, TMSB15A, PAX3, GNG3, IGDCC3, PTF1A, CNTN2,
MAP6, CELSR2, NCAN, NKAIN4, P2RX3, MAGEL2, ROBO3, LRRC4B, TAGLN3, SLC6A5, GPR50, CRABP1, ZIC4, LBX1, GSX2, TMEM196, CRB2, TMEM151B, FABP7, DCC, PDZD4, SEPTIN3, CCDC184, NEUROG1, MSI1,
CHRNA4, PAX6, KIF5C, APLP1, CNTFR, PTPRZ1, WNT7A, ST8SIA2, INA, STMN2, LAMP5, ACTL6B, SLIT1, ZIC3, SLC17A6, BSN, LRRN1, MAGED4B, ARK2C, PCBP4, SYT4, GPR173, CRYGC, APC2, GAP43,
SDK2, KIF1A, TKTL1, SYT2, WNT7B, PCDH8, MAP2, CRYGFP, RFX4, KIF5A, CRYGEP, HOXC10, ATP1A3, HOXB1, MEX3A, CRYGD, MGAT5B, SLC7A3, POU3F3, NCAM1, SLITRK1, NUDT10, CCDC140, SOX1, GAD2,
BEX1, FBLL1, FAM131B, SCUBE2, SBK1, DLL3, PIANP, NACAD, ASTN1, CTNND2, MYT1, ZIC1, PPP1R17, PLP1, GRIA2, FIMP1, RAB6B, SALL2, ELAVL4, POU4F1, MLLT11, ARHGAP33, C6orf118, NHLH2, CERS1,
POU3F2, ZNF423, EFNB3, NES, CENPVL1, RP11-141O19.1, RND2, RGS8, LHX5, BRSK1, GPM6B, RGMA, MAGED4, IRX3, STOX2, SOX2, SALL1, FAM219A, DNER, RIMS3, DBX2, DISP3, TFAP2B, CCDC160, SYT11,
ENO2, KCNC1, LRRC55, PPFIA4, TMEM185AP1, DRD2, ZDHHC22, PNMA8A, PRR36, RP11-546B8.6, XKR7, GDI1, TLCD3B, TAFA5, HDAC6, SHISA7, LLGL1, PAK3, FEZ1, CADM4, CACNG4, TUBB3, BRSK2, ANOS1, RAB3C,
MEIS3, AFF2, OTP, NUDT11, SRRM4, MSANTD3-TMEFF1, PRSS3P2, KLHDC8A, ASIC4, FZD10, CNIH2, EPHB1, NNAT, LINGO1, KRTAP21-1, CSPG5, TUBB4A, CTSLP4, PJA1, MAPK8IP2, VSTM2L, ZMYM3, GAL3ST3, MAGED1, NLGN3,
EFS, WASF3, GAREM2, NREP, EPHA3, RP3-403A15.5, LL0XNC01-240C2.1, NAP1L3, NEFL, SMOC1, DLG4, B4GALNT4, PTPRS, NTRK2, ADD2, DBX1, NDNF, PAX2, HRH3, SLC1A2, CDH4, FGD1, RTL5, AC104131.1, TTBK1,
MRPL9P1, ECEL1, ROBO2, HS6ST1, KIF3C, CDH20, OR7E101P, RPL10, ARNT2, C1QL4, L1CAM, SV2A, CLCN4, CASKIN1, NYAP1, FAM171A2, ANKRD13B, TUBB, KLHL1, C14orf132, CELSR3, GREB1, DMRTC1B, MTCL3, NLGN2,
ANKRD6, INSM1, ADCYAP1R1, OR4A11P, ZBTB12, ONECUT1, TMEFF1, PKIA, CPXM1, MAGED2, CARMIL3, PCDHGB6, DNAJB5, KIF21B, PABPC1L2B, CDKN1C, ADGRB2, GRM2, PRDM13, SNAP25, PNMA2, IRX5, SORCS3, ATCAY, ST8SIA3
